GO term: cell activation involved in immune response
Species: Gallus gallus
Database: Gene Ontology annotations
Description: A change in the morphology or behavior of a cell resulting from exposure to an activating factor such as a cellular or soluble ligand, leading to the initiation or perpetuation of an immune response.
Identifier: GO:0002263
Parent terms: is a cell activation; is a immune effector process; part of immune response
Child terms with annotated genes: endothelial cell activation involved in immune response (1); astrocyte activation involved in immune response (2); leukocyte activation involved in immune response (55)
Aspect: biological process
Evidence codes: IEA electronic annotation

Genes annotated directly (1):
- GBF1 (golgi brefeldin A resistant guanine nucleotide exchange factor 1): involved in, IEA

Further genes annotated to more specific terms (58):
NBN, CD244, CD74, CHGA, RNF8, TBX21, A0A8V0YIQ0, LOC768614, KMT2A, EOMES, SBNO2, TCIM, GNAI1, OVOB, NFKBIZ, CLNK, ENPP3, MYB, A0A8V0Y5L9, IFNKL1, MTOR, INFG, NR4A3, STAT4, IFNA3,
IFNW1, IRF4, SLC18A2, A0A8V0YIF6, A0A8V0ZRJ7, KIAA1841, A0A8V1A3Y0, KIT, HSPD1, ENTPD7, DOCK2, SYK, SEMA6D, OVOA, VAMP7, LOC121106526, LOC100858177, GRP, DNASE1, A0A8V0Y5K4, A0A8V0XYT6, STX11, CHST4, GATA3, A0A8V0XN35,
TREM2, LOC776018, PSEN1, APP, RAB44, PLXNA1, IL10, DNASE1L3
